Organism: Homo sapiens
Source: Harmonizome dataset ENCODE Transcription Factor Targets (part 3 of 4)
Set type: transcription factor
Association: target gene-transcription factor associations by binding of transcription factor near transcription start site of gene
Measurement: transcription factor DNA-binding by ChIP-seq

Genes, continued:
LOC100129917, FOXD3, P2RX6, MME, MT1DP, BBS12, IRAG2, PNRC1, GPI, DGKA, ARF5, CRYAB, H19, CCDC18, GCSAM, DDX3X, C1S, BUB3, PCDHGA11, MSH5, LRRC3C, CCER1, CALD1, FGD6, AMDHD2,
DNAAF8, HOMER2, AP2A1, CRLF2, ELOVL6, BORCS8-MEF2B, HJURP, ARRDC5, CCDC68, DENND10, MIR4645, MAPT, DNMT3A, CFAP70, FLJ37201, PPM1G, C11orf71, BIK, NDRG3, FHIP1A, ABCB10, LOC284865, GLCCI1, GPATCH2L, DLX6,
ASTL, CFAP418, KPTN, IGHMBP2, IL12B, MMP17, PILRA, INSIG1, DLG4, OPA3, MIR210HG, CLIC2, EARS2, FOXM1, CGNL1, PLEKHM1P1, LHFPL6, CHMP3, LAMP1, CCNG2, ANKRD20A2P, GLIS3, BACH2, DRC8, MYL7,
GFRA1, DDX39B, ATOH7, IQCK, KANK2, PCNA-AS1, CLBA1, NUPR2, CEP112, HSPB2-C11orf52, C6orf47, DCAF10, IFITM3, TOGARAM1, DNTTIP2, APLP2, BRD7, NFX1, MIR4314, BTBD7, CCDC124, NSG1, ALOX12P2, MPPED2, CDH10,
NCOR2, COL12A1, EPN1, ASF1A, INHBA, CELF1, LINC00526, IGSF1, ECM1, DDX19B, DMKN, PNPO, MVP, CEBPZ, LAMB3, GPAM, CCDC50, CHD3, BOK, EHD4, C19orf73, HOXC13, PCDHB13, HECTD4, CCDC70,
CIDEA, KCNJ4, ORAI3, ACAP2, CD244, CNOT1, LOC149950, AGPAT1, ACTL6B, CEP68, GPX3, CAMK2G, NKIRAS1, NPDC1, SNHG29, ARMC1, GPBP1, PHLDB3, MAP2, RUBCNL, KHK, PAMR1, ENTPD1, L1CAM, GOLGA1,
FBXW8, GNG2, OPN3, FAM91A1, CRB3, FAM50A, FLCN, NKX6-3, LOC200726, PDHA1, GPRASP1, LOC646903, LIN52, BTN3A3, LAPTM5, DDX18, ANO9, MMP19, CITED2, MIR9-1HG, LOC728739, EEF1AKMT2, FGF19, MYH9, CLNK,
CCZ1B, DOP1B, GPR37, LOC81691, LOC729911, MAOB, MIR4638, FCSK, ZNG1E, PCYOX1, MAGT1, MTHFS, CCT5, CAMKK1, NOVA1, IMPACT, CASP4, DYSF, MIR3661, MATN2, HSD17B4, LOC100506804, GBP3, DNAH12, MIR3622B,
CDK8, PAX2, MIR601, CSNK2B, MIR182, ACP5, CDC42SE2, POU6F1, MYO1G, PITHD1, CDK13, COL6A5, FCER1A, LOC100128076, IL27RA, BPTF, LMOD3, CFAP45, FCRL4, CYP4F3, HIP1, MTMR14, PLEKHM1, E2F3, MIR9-2,
PELI3, EXOC3L1, AKIRIN1, CHTOP, INTS4, CENPQ, NOP16, EBAG9, MYEF2, DNASE1, COMTD1, BAGE, AURKC, ITGAL, BTRC, CCND3, KIFAP3, KDM3B, DDIT3, MTMR11, MAT2A, NDUFC1, PNPLA7, GALNT16, DPYD,
FCHSD2, ATP5IF1, MKRN1, BCL2L2-PABPN1, KCNA4, CRH, OAS3, MED12L, GCGR, ITSN2, NDUFA11, FIGNL1, CCDC13, MAP3K5, IAPP, INO80B, POLR3B, FAAP24, PEX26, LOC286059, GPRC5B, P2RX1, CASP6, MPZL3, PIGM,
HOMEZ, AFDN-DT, CHD4, GPR155, CHRNA9, TENT2, NDN, NXF4, ORC6, HEXA, BCL2L15, EID2B, PLPPR2, MIR194-2, CCL2, ME3, MIR4710, IPO11, DAAM1, KPNB1, MFAP3, SMIM45, CDH17, MFHAS1, LINC00229,
CAND1, MLST8, GTF3A, EPOR, GDF6, LOC283731, FAM131B, CHRNA7, PLK1, CYP7B1, TSLIG2, MT2A, MIR4434, ACSF2, KRTCAP3, PIMREG, CRLF1, F2RL2, CZIB, KRT14, CEP164, FCHO1, MFF, CAPS2, CCDC7,
PGBD4, MIR3940, CA2, C16orf90, LARP1B, LRRC8C-DT, PARP14, ERVMER34-1, MIR4530, LOC643201, MBIP, MIR3614, MXRA8, FEV, PHF19, MIR663B, FARSA, TEKTIP1, PHOSPHO1, BMP8A, KLK6, NDEL1, NFYC, ARPIN-AP3S2, EMX1,
MIR4724, H2AC11, CENPO, H3C8, FGFR4, ANKRD50, DCLK3, PCK2, MIR191, NIPAL4, ALG3, MANBA, PLXNB1, MEPCE, NBPF15, CIMAP1A, KL, KMT2B, EIF2B2, MIXL1, PDE10A, GNL3L, MT1H, MUL1, LOC100499194,
ABCA8, KCNJ5, C11orf16, OR4D5, ASCC3, MAD2L2, KCNH1, PACSIN2, IGF1, IL12RB1, MBP, HNRNPUL1, POLDIP2, ENO2, MYO1D, MIR4271, MAGOHB, ADAMTS16, ATG4B, FAS-AS1, MAD2L1BP, CMAHP, ANKRD29, SPEN-AS1, MRPL17,
LY6D, P4HA3, LOC100630918, COX15, IQCN, MTA2, ATXN7L1, MIR4470, IDH3G, KLHDC3, MAML3, HECA, APPL1, NFATC3, OLFML2B, ALKAL2, CSKMT, DENR, CAPZA1, ARSJ, HIRIP3, GDPD5, OSMR, NRIP1, CD70,
FBXW5, CD53, GMEB1, ALOX15B, DTX3, CPSF4L, MIR4497, HMGB1, KCNMB2, PDE6D, ARL6, GAK, IFI44L, BLNK, FAM161B, C2CD5, ALLC, PMF1-BGLAP, PNPLA4, ENTPD5, CHEK2P2, HNRNPA1L2, PALD1, MED15, IL17RA,
ALMS1P1, MAK, ACCS, ACTR8, HCFC2, POMGNT2, HSPA4L, CEP192, NUP98, MIR554, BST1, ANGEL1, TMEM267, BCL2, MFSD2A, MN1, FGF23, BOK-AS1, HSPA2, BIRC5, HOXB13, ITGA2B, AKAIN1, LOC100289495, HK1,
ASCL1, ARHGEF10, MARCHF6, EIF4A3, FAM20B, IARS1, KLHL12, MRTO4, MAL, GLRA1, CDK2AP1, EXOSC4, IL17RB, NUP205, KCNN1, NUDT1, MANEA, CTHRC1, MYC, KLLN, GAL3ST4, NINL, COASY, SLC9A3-OT1, HMGN1,
CLEC4A, B3GAT2, ARL14, BRPF1, CHN2, MSANTD4, ENTPD8, BPHL, MYNN, MIR145, MLX, HECTD2, LINC01621, CAAP1, DAND5, MORC4, PPM1D, HP, MRPS25, HSPB1, FNBP1, DECR1, C8B, MTOR, MMGT1,
ABI2, MIR24-2, ESCO2, GCAT, ALDH4A1, GFRAL, MTHFR, PARP12, HOXD11, CSNK1G2, IFIT3, NUDT3, PPARG, HAPLN3, AMIGO3, NECAP1, GPR21, AQP10, NRP2, BRCA2, RUMY4, BTG2, LOC399715, GBE1, DPH7,
ARID3A, CA12, GLYR1, DNAJC24, ABCF3, ALG8, GABRD, KIAA1549L, DCLRE1C, ERCC6, FBXL4, C12orf60, GPR107, DOHH, PLD1, HSPA12B, MIR196A1, NRGN, OXSM, GULP1, CCN3, CREB3, KCTD19, ACO2, CELF6,
FAM86EP, PIP5K1B, LINC03033, CCNB1, ANGPTL6, NIPA1, ITPRIPL1, CCDC88B, NDUFAB1, LBR, ATP10D, NKAIN1, PHPT1, IGSF22, MARCHF11, DUOX1, NRXN2, AGK, LOC100134368, DENND6B, LMBR1L, TMEM266, H2BC3, ASTE1, FZD2,
LGALS3, GPANK1, JPH4, CFAP298, PLEC, ARFIP2, NHSL1-AS1, HEXA-AS1, LRRC34, NLGN2, HIVEP1, MAT2B, KRT19, CCDC69, LMLN, GRIN3B, GPHRB, AARSD1, IL17RD, CLEC2D, LOC113230, MIR3936, HARBI1, EXOC3-AS1, KEL,
MIR634, KIAA1755, GGT6, SLC71A1, PIN4, DNAAF9, PDE4DIP, ATP12A, NSUN4, KCND1, FAAP100, CTDP1, C9orf72, NOVA2, POLL, INTS6L, METTL17, FAM149A, GBP4, ALMS1, HBG2, LYRM2, FOXD2, HAR1A, GUSB,
EMSY, ATP11B, ANKRD6, PIK3CG, METTL5, PLXNB3, GREM1, HDAC11, POLR3H, MAGEL2, PAIP2, ARL6IP6, EXOC5, KDM2B, PHLDA1, ADAM11, CFAP46, MAPK7, LOC286238, AMZ2, MIR337, MID1IP1, OTX1, CYB5R2, ELAPOR1,
NIPAL3, PDZD7, G0S2, PHF20L1, KCNK5, HSPA14, NOL10, NOL9, GNAI1, COQ10A, MRPL14, IL6ST, DNAJB6, GSTO2, AGL, MIR641, DGCR6, ARPC5, DHRSX, LRRC8A, PHKA1, MYH6, PFKP, CACFD1, AMH,
GHRL, NEUROD2, ASB13, C5orf63, ANGPTL5, PLPP6, FOXRED1, COQ8A, C19orf33, FOSL1, MAPK6, MAP7D2, B3GNT7, CNTN2, PCGF1, ARNT, EFCAB14, PCDHGC3, KANK3, ADORA1, IL36B, CYTL1, MCTS2, ATP5F1E, LOC400548,
PAX6-AS1, CPA1, MIR1182, BAG2, C11orf52, MORF4L2, EFCAB9, FYCO1, ABI1, HECW2, KIDINS220, MIR4289, CLHC1, PPP1CC, PPARD, FOXN3, DR1, BHLHE23, PPBPP2, FABP5P3, FANCF, LRRC63, ITGA1, EXOSC2, POLR2J2,
HAR1B, BDKRB2, CCDC171, ATF7IP, FAHD1, NLRC4, MIR4427, MITD1, MID1, ATF7IP2, C1orf53, B3GNT3, FLJ40194, MIR9-1, B3GNT4, CLTB, DRG1, MT1X, BDH1, ERC2, CIMAP3, CC2D1B, MIR4453HG, ARHGAP17, AFG3L1P,
CEMIP, LOC100506585, DNAJC4, KANSL3, ETFDH, IPO8, ATP5F1D, CPE, MIR3652, CIART, CENPN, NDUFAF3, ING1, DCAF12, DLST, ACOX2, MIR3128, FHL2, MIR4522, MVB12B, CBX6, CERS2, CAMKV, KXD1, FCER2,
H4C11, NCBP1, CLTC, MINDY4, PFDN1, BICRA, GCLM, CRKL, CDCA5, FKBP2, ANKRD45, INO80, MFSD6, TMEM131L, FSBP, MAP1LC3C, GLT8D2, CIMAP2, HAUS1, FGD1, MIR194-1, CARD16, MROH7, CFAP90, ANKRD24,
F3, PCK1, POLR3D, COLCA1, MORF4L1, IL1RAPL2, ASCC2, CDR2L, LGMN, GRTP1, PARL, ARGLU1, KIFC1, CDKL1, GPX4, ABCA12, GLRX2, LZIC, COA3, P2RX5-TAX1BP3, PHRF1, CCDC63, DNAI1, HHIPL2, LOC63930,
ACOT2, NOL4, E2F1, FPGT-TNNI3K, BASP1, APOA4, MFN1, LOC145474, PEX13, GAA, MGC72080, BLK, CTTNBP2NL, BIN3, PLEKHO1, LSM12, HEY1, AGBL4, HOXC9, SPMIP3, MIR3184, CEP95, SLC49A4, KLF9, DUS3L,
MIR143, PIGQ, IFT140, NT5C, PLEKHG4, GIMAP8, FSD1, PEX11B, CHL1, CWC27, NRBP1, IGF2BP3, FANK1, KIF3B, KLHL26, NUCB1, FNDC4, CLIC6, COQ3, PALM3, KCNC4, EPHA10, CHTF18, L3MBTL4, MRPS18C,
NDUFAF4, CEL, KIF14, AQP5, NPAS2, PFN2, LRRC56, PDCD7, DHRS4L1, H6PD, CD47, CD74, CPT1A, MIR449B, LOC642236, NBR1, CCDC60, UQCC4, MBNL3, AKR1C4, NEK6, GAB2, FAM86HP, MKRN3, ERCC4,
LONP1, CLDN25, DHRS4, MMP16, AQP3, ITIH4, PHF20, CST5, EFL1, LOC284632, LDLR, CHSY3, IRF2BP1, MED26, ARL10, MIR1287, LOC439994, MIPEP, BABAM2, ADIRF, NAGK, ANXA7, BFAR, EFHC1, DNAJC30,
ERO1A, HINFP, PGAM5, PCTP, ANXA2R, LRRC75B, LRPPRC, MYADML2, LRRFIP1, NDUFA1, CASKIN1, KLF16, EDN3, DGKZ, PCGEM1, FLJ37035, LOC730102, PODXL, CCNB1IP1, HOXB8, PPP1R15A, SLC49A3, CCR8, FOXL2, NMT2,
ABO, CD86, ATP6V0A2, FIRRM, CAGE1, N4BP3, LOC339803, ADGRE2, CIB1, GSX1, MC1R, MIR567, IQCB1, MAP4K3, ITPR3, ODR4, GRINA, BLCAP, CNOT4, VXN, PKD2, KEAP1, IL1RN, CTSF, MRGPRF,
MIGA1, GCHFR, BCAP31, NCOA5, OSBP2, P2RX7, POLR2D, ARMC6, CIMAP1B, NADK2, ETHE1, CAMKK2, CEBPD, CRB2, H2BC8, CCL16, KIAA1328, EDEM1, NEK9, DEPDC1B, TENT4A, MLNR, NOP56, LCLAT1, C11orf24,
FYTTD1, ARHGEF40, NXPH2, AADAT, PPAN-P2RY11, CNTLN, OTUD1, MIOS, MS4A6E, MIR675, AQP8, KLHL20, AASS, AP3M2, CTNS, DUSP1, DYNC2H1, CHAD, ACTC1, CDK5R2, ACVRL1, H2BC9, BLM, TNFRSF10A-DT, FGFR2,
HAS3, GUSBP2, MARK1, ACYP1, CHRNA4, IRAK4, EVC, MICU2, NUMBL, LINC00290, EIF1B, MTSS2, MIR623, HMBS, FAM151B, GGA1, NMT1, APOC1P1, FLJ25758, AIRN, IL20RB, COL18A1-AS1, ADI1, BHLHE40, ADCY6,
AIRIM, FAM8A1, KDM1A, FXYD5, FBXO48, CD63, MBD4, BSCL2, FFAR1, ARSG, ILDR2, MAGEF1, CDC14B, FAM220A, CFAP276, FAM89B, EVA1B, EZH2, DICER1, APH1B, ATG5, KLHL29, CCL27, DLX5, GIGYF2,
GZMM, MXD4, F8, BMPR2, CORO1C, IFIT5, ANXA5, RFLNB, CSNK2A2, CYP2W1, FBXL19, BLMH, HRH3, MAP3K14, CCNI, FCRL1, LOC401052, PARD3, HOXA13, LOC100505795, MEMO1, CERCAM, MLKL, PLS1, CCDC134,
HAMP, EIF2D, ELK3, NME7, AUH, PDCD4, MZT1, PAK6, CALCB, MSH4, MIR3654, H2AC15, F2R, PAK2, MYO18A, CHCHD6, EML4, DOCK10, ASPM, FAM9B, DHX33, ASAP3, FAM3C, NBAS, MFAP3L,
GOLGA4, AVPR1B, MIR4674, GNB4, LINC00652, TSLIG3B, NOL8, MADCAM1, NEGR1, NSA2, FBXW2, YJU2B, BATF3, CMSS1, DTNB, NDUFA7, EXOC2, CEP350, CAMP, COG8, MCM8, CDC25C, MIR1185-1, MAGED1, DLD,
ADPRM, ANP32A, PLEKHB2, NPRL2, MIR4699, CRYM, FRYL, NEMF, LIX1, NCK1, LOC100506746, ETNPPL, KLF1, AP5S1, LINC00426, ARHGEF3, DBI, ALDH1A3, HSPA4, CCDC122, MADD, GATA4, BORCS6, LINC00265, DPY19L3,
FOXQ1, MRPL16, CCDC8, B9D1, GUCY1B2, NDUFA3, CYP1B1, HEMK1, GSK3B, MIR451A, CIBAR2, MGC16275, CCDC87, PAGR1, PMS2P3, EXD1, COPS6, CYB5R4, FAM184A, ARID1B, INTS8, ACSS2, FDXACB1, FXN, HIPK2,
CDC16, GNG3, RACK1, NEK3, MRRF, PCYT1A, ANTXR2, BTBD19, NEK4, FUT6, MAN2B2, MIR125A, IFT81, MIR1228, C2orf15, VCF2, NAA50, GDPD2, ALAD, FHL1, TASOR, EWSAT1, CREM, RADX, PPFIBP2,
CXorf38, CACYBP, DYNC1I2, NUDT6, APOC4, BCL7B, CDK3, LAPTM4B, DDX11L2, MKRN2, CRIP2, LATS2, CST3, MTCP1, CDC42EP3, COMT, MED11, AASDH, FKBPL, JAZF1, OSBPL6, HECTD3, B3GNT1, CPSF1, OTUD6B,
LIMD1, CIP2A, COA1, MIR339, COPS3, MON1A, MRPL4, LRRC45, LOC100133091, C3orf38, DDX10, HPCA, CACNB1, MIR1281, BEX4, MRPL33, PPIB, PCYT2, PRXL2A, ADAMTS3, APBB2, AVL9, CCDC107, PFKL, CFAP43,
ABHD14A-ACY1, MIR4493, PCNX3, CCDC93, LRRC32, GTF2H1, LOC93622, PALMD, MACROH2A1, OXR1, PCP4, DBNDD1, CD14, H2AC4, GTPBP8, DENND2D, NR2F6, NPLOC4, NSUN5, CD59, KCNK3, MIR1307, COMMD2, PARS2, NSD1,
NRF1, POLR2K, CDCA2, DNASE1L3, NUP54, MIR4711, PAAF1, ICOSLG, LZTR1, KLHL7, DIPK2A, ANKRD10, CEP131, ELP4, MIR33B, MCC, AP3M1, FGF9, NARF, HSD17B8, FAM216A, MARCHF2, OAS1, PLA2G2E, H4C14,
NCS1, MIR3134, PIGP, MIR183, MTMR4, DHX34, PLRG1, MIR1227, CASK, FER, ETF1, FNTA, ATAT1, ADGB, MIR1260B, CHPF, LINC01963, DDX39A, H1-2, MNT, ADA, MSX1, USF3, BZW1, MIR4781,
ITGA6, PCDHB9, LINC02902, JTB, PABPC1L, ACP2, OR10S1, IDH3B, GPBP1L1, GTF2IRD1, HARS2, APMAP, MYDGF, LEF1, DCUN1D2, GFM2, GAP43, C3orf18, ANKAR, IFT172, DOLK, EEF1A1, RRM2, LOC100499489, MIR4715,
MIR1470, DCTN4, FSD1L, KIF26A, MIR4515, CNBD2, C5AR2, CACUL1, ARHGEF6, LYRM9, CLUL1, MMP14, CTBS, HPCAL1, ADHFE1, CCDC59, BCS1L, DUS1L, HMGN4, FEN1, APLNR, F2RL1, ANKRD49, CPEB4, LCNL1,
LINC00479, PCSK5, C8orf76, MIR3190, MTRFR, BMP4, ASB2, HADH, BLVRB, LY6G6C, GLYAT, ELP6, DUSP4, IGDCC4, MSL2, C7orf25, MTFMT, IFNAR1, GUCD1, DUSP23, EEF1G, PBX2, CACNA2D1, PEA15, LRWD1,
CPOX, LMAN1, LOC645513, ANKRD36B, NRSN1, NEDD9, CANX, ALDH1L1, FAHD2B, HOXA10-HOXA9, POU2F3, MAP3K11, GPD1, PALM2AKAP2, ECHDC3, LOC100505622, ALDH9A1, LOC285484, JDP2, MED13L, RTRAF, ZSWIM9, JMJD6, OTUD7B, PAH,
CFD, NR2C1, H3-3A, FBXO31, LRP5, ALG2, GRPR, HTRA3, IRS2, COL4A5, LINC00466, MRTFB, HAUS5, H2BC15, ATP6V1H, FOXL2NB, GARIN1A, HDHD3, KLHL11, DLGAP2, PLA2G4F, ART4, CXorf58, MIR1206, FHOD1,
GPAA1, BDH2, FAM111A, CAST, FOXL1, ARHGEF9, EXOSC3, LOX, LRRFIP2, NDUFS7, LMNA, C10orf53, LINC00200, NEFH, AKAP1, BBS5, MICU3, CMKLR1, ASB9P1, ADGRG6, MIR542, CLSPN, MAGEA10, ART5, ARPC2,
MIR1181, CHCT1, BICD2, ADAMDEC1, MB, ADARB2, ENY2, LMTK1, ACAA1, EP400, IGF2BP1, ASB9, LOC100270804, PI4K2A, DNAJC11, CDIP1, FAP, DGKH, HLF, CAMK2N2, BAZ2B, OXNAD1, DEUP1, MIR4420, PCGF2,
CLCN7, HSPH1, CTSV, IDH2, NAGLU, POM121L2, MIR4666A, CAPG, GTSE1-DT, ERGIC1, CD80, PARPBP, HHIP, HLA-DRA, L2HGDH, ZNF875, CCDC163, KCNK6, REX1BD, ADIPOR2, DAZAP1, NDUFAF7, NLGN3, PPARGC1B, CALCRL,
IMMP2L, HTR6, MIR4262, CUTA, ONECUT1, DLX3, PARP15, MAB21L3, CCL1, CRYZL1, PKNOX1, P2RY10, ELL2, CHCHD7, ERGIC2, XTBD1, CLC, GPC3, CCDC102B, KIF2C, CAPRIN2, DIP2B, FZR1, NOTCH2, LINC02716,
KLF14, DDX28, HDGFL2, PEX12, PAWR, CLN6, NAPRT, ISX, ACO1, HSD17B14, PADI4, GUF1, KAZALD1, OR2L13, C1QTNF6, CCDC197, ARAP3, KRT16, FAAH2, EHHADH, ATP5PB, FERMT3, GNB3, DDN, NPFF,
LINC00467, GMPR2, ACIN1, HOXD12, CTC1, PAK1IP1, ARHGEF2, JPH1, PDGFC, KRTAP21-3, KHDRBS3, PIN1, BAIAP2L2, POLR1B, EIF3I, PHOSPHO2-KLHL23, JMJD1C, PIK3R5, ALOX5AP, LRCH1, MIR4309, CFAP97D1, CAP2, ODAPH, DCBLD2,
LINC00173, EFNB3, MVD, GPATCH8, GSK3A, CHST8, KDELR1, CPS1, MIR4646, EVI5L, HINT1, IFNGR1, MIR769, CNOT11, LOC202181, CCDC28B, ASZ1, HUWE1, DNAAF19, MIR200B, PCDHGB2, KDELR2, PIGL, MIR3150A, PWWP3B,
C6orf52, C4orf46, MIR4472-2, DTNA, PI4K2B, LRFN3, RESF1, EVPLL, DHRS7B, ACP3, NCALD, CDKL4, ARID2, GPR153, LOC100506844, EI24, CNTNAP5, MIR4269, GABRA5, HMOX2, ANKRD20A4P, CCDC126, ADAM2, OSBPL11, LINC01011,
EXOC7, IL34, PCNX4, ARL16, MIR504, ARFRP1, DHFR2, PGCKA1, PDIA5, NRDE2, ABCB4, KRT80, PABPC3, AK4, SANBR, CD79A, ISYNA1, CNTROB, EEF1B2, DONSON, MIR1208, MAML1, KIAA1143, CEP43, FOXK1,
KAAG1, STN1, KDM4B, CRIP1, FAM86DP, CAMK2N1, COL26A1, MRPS10, LCMT1, INHBC, MIER2, CCDC167, LTBP4, NEU3, AANAT, ETFB, HES4, DDB1, ESRP1, DSE, CCDC9, IL21R, COPS7A, KCNH3, PDLIM2,
BTN2A2, LOC389247, PNPLA2, CLCC1, GUCY1A1, BGLAP, PANX2, FHL3, C1orf116, MALL, PIGS, KHDC1L, LINC00102, LGALS7, CLU, PLPP4, APOM, EDA2R, ATRN, MYO5B, MAFG-AS1, LRRC70, AP3B2, ADAM15, NDUFV1,
CLIP3, KRTAP3-1, MIR3926-1, FAM120C, EPHX1, GCLC, SPMAP1, LRRC8E, GLA, CCDC170, PPP1R36, EIF5B, MIR4287, AFF3, CRLF3, CARD8, DKK1, TIMM29, CCDC38, MCM10, GPR171, POLR2H, ADGRL2, DIS3L2, PEX7,
FEM1A, KIF27, DKC1, HDDC3, ITGAX, MIMS2, ESAM, MST1, MAP4K4, APEH, DFFA, COBL, MOSPD3, ITGB3, MIR17, ARPC5L, ASXL1, ABLIM1, MSH3, MRPL2, PLEKHA7, FAM229B, FNIP2, KAT6A, GBP1,
CDO1, C16orf54, FMO5, AHR, HMGA2, FIBCD1, AIFM2, CENPV, ASB1, CDK12, BAG3, CLIP2, C3orf62, HES5, EPC1, MRPL23, GPR137B, GNAO1-AS1, C19orf48P, CPSF2, DCPH1, FLAD1, PEX6, LINC02860, CKMT2,
AZIN2, MIR193A, ACTN4, FABP1, LTBP1, NFKB2, DPM2, KIF5B, CST6, ACSM1, HAPLN2, EMC9, MED19, LOC100505918, HIGD1C, LOC100499484, MC5R, FGD2, CCDC186, KRT25, DNASE1L2, KIF23, ANO2, PLAAT5, MTERF2,
EIF4E1B, OTOP2, KCTD3, CLIC1, CDC20, ERMAP, CD247, CD99P1, TAFA3, STMP1, EVI5, ABCD4, CCDC152, POLD4, GFI1, EFEMP1, C1orf21, CNGA3, CDC42EP4, LBX2, NCSTN, ASS1, COMMD7, CPLX3, MIR34B,
HERC5, MRAS, GYPB, LOC100287036, MFN2, DYNC1LI2, ADAT2, PHF6, PBK, RTL8C, DDX49, NOTCH3, PITPNM1, HTT-AS, PGGT1B, MRPL10, KLF10, LINC02875, PDC, LRIF1, MIR3943, ADAMTS9-AS2, CBFA2T2, KLC2, C21orf91,
TLE5, MMAB, CKAP2, EME2, ADISSP, LMO7, KLF3, LYPD3, HMCN1, DUSP7, GABBR1, PLEKHH2, LINC02693, CNR1, COIL, BARHL1, INSM2, CCNT2, PCDHGA7, FGF5, MYD88, FRS3, MYL6B, CTCFL, TLCD3B,
CCSER1, NDUFB10, FBXO32, DYRK4, FANCA, PAEP, KIF1C, ALDH1B1, KRR1, AUTS2, C21orf91-OT1, AZIN1, CD55, ARHGAP39, NUBPL, ALYREF, PMCH, CCNL2, FBXO36, B3GLCT, ARHGAP42, PKHD1L1, HSP90AB1, CACNA1E, FAM215A,
COA5, LOC643923, MIR4423, HASPIN, DZIP1, GP6, CDH11, GALNT13, MIR766, ANKRD26, CHPF2, PLPP3, OPRL1, GPR180, LOC100507250, C1orf35, LYPLAL1, BRI3, MIR570, HNRNPA3, BAD, CABYR, ABCA5, C17orf67, PASK,
NSDHL, DDIT4L, GANAB, CFH, ARVCF, NPPC, ACTR6, MIR3662, GRHPR, ARHGAP11B, CERS6, ANKRD31, LOC440461, PCDHGA2, PCLO, GPR162, HINT2, PITX3, ANKRD54, HOXC12, LPAR5, CCDC198, ETV6, RIDA, BECN1,
GOT1, DIPK1A, ABCG5, NRAS, ABCC10, MAP4K5, CCPG1, AP1G2, GREB1, NAAA, HPGDS, COQ9, LOC642852, DSC3, BEST2, HOOK3, FANCB, GPR15, AFP, NAGPA, PICALM, DENND10P1, CA13, ATG7, LPAR6,
OSBPL8, KCTD17, DUSP9, PKIA, LKAAEAR1, CACNA1H, HMOX1, EXO1, FSTL4, MNDA, CMTM7, AGPS, HES1, EIF2AK3, NID1, MRPS34, PELI2, HMMR, MIR1827, LOC100507373, IGFBP2, NLRP1, CDKL3, DDX52, CBLB,
FNDC11, HUS1, DCLRE1A, ATG101, DUSP15, LIMA1, OXTR, ODAM, CCDC80, DCTPP1, FAM133B, LIMD2, MIR3912, MIR4273, GUCA1B, APRT, HNRNPAB, CPS1-IT1, MCM7, DDX54, CAMK4, JAKMIP1, KLHL31, EEF1D, FLACC1,
ALDH2, CPSF3, ADRA1D, KLHL32, ARPC4, H1-10, EGFL7, LENEP, LRGUK, CNNM4, CDC42BPA, GAS2L1, MIR4767, GJB5, MIR3925, ERICH6, CARD9, CHRD, PIR, MTFR1L, LOC100507351, COXFA4, MARCHF3, ATAD3B, CPT2,
ABCB9, CCDC144BP, CFAP57, DCAF11, PEG10, CLDN12, CCND1, BRK1, HSPB3, LLGL2, HYAL3, AMMECR1L, GUCY1B1, CCDC146, ANKRD52, ABCA1, MT3, ARRDC1-AS1, LOC91450, MEIS1, LOC391322, YWHAH-AS1, NPHP4, EP300, PARD6G,
ACAD11, MIR3180-5, MICOS10-NBL1, GGNBP1, CLUH, CHD1, DIDO1, DNM1P46, MIR4467, CIRBP, LINC02389, MARCHF7, JAG1, PHKA2, DPYSL2, SNORC, YJU2, PGM3, CRIP3, C8orf74, EXTL3, MUC4, NDUFS4, CPNE9, MT1E,
IFFO1, TMEM277P, ESPL1, PAM, FZD7, BSDC1, NEDD8, DHPS, MIR4727, MST1R, C8G, MCL1, ENHO, ENPP3, ADAMTS17, CCNF, HES3, MAPK11, IL5RA, C22orf39, CDKN1C, ABRACL, FGF2, MAPKAPK5-AS1, MRPS21,
IRF2, LRP4, LINC02872, PPP1R1B, CD2AP, GLTPD2, MFNG, PRKN, DNAAF4, KCNH6, FLJ33534, DDX55, ERBB4, HDAC3, NADK, DOP1A, DHX36, LYZ, LIMK2, MYO15B, DNAJC15, ICE1, LINC00574, NIBAN3, CYP2S1,
CILK1, CXorf65, IFT25, ARHGAP21, PHTF2, HES2, PLD2, ADAR, ANKRD22, PIEZO2, FSD2, MTSS1, NIT1, GLS, CARMIL3, ARID5A, HSPE1-MOB4, PDZK1IP1, GDF2, CECR7, AGTR1, LGALS8, LDLRAD3, PLA2R1, MCIDAS,
CELF5, BET1L, MAFA, CCT8, BROX, FEZ2, FAM241A, ADPGK, HSP90AA1, NUP85, NELFA, DPH1, PNO1, ELOVL2, CATSPER2, GUK1, HSPA8, GNAZ, ATF2, MZB1, HOXB5, LOC399815, ARMC12, MPV17L, NPPB,
ALOX12B, ANKRD13C-DT, ADORA2B, GBX2, LLPH, GPR20, APOL6, H4C1, CEP170B, MIR770, EHF, FAM131A, ATXN7, NME3, CATSPER2P1, GGN, BCLAF1, DNAAF1, GALR2, EIF4A2, MAF, TRMO, COPE, NAT14, MYRF,
ATP5F1C, AP1G1, LOC100506083, GET3, CNTD1, PHETA2, APBB1, FAH, EGR3, ATP6AP2, MED8, LCN10, MCEE, LRRC73, NUP62, MAGEC1, KASH5, MPV17L2, CDKN1A, PEX19, CD160, C1orf198, PLPP2, ADGRA2, KCNA3,
DTWD2, ADAMTS6, MIR3147, DNA2, ARFIP1, LSM7, HOXB6, BCAR1, HSD52, EEF2KMT, MIR124-2, IRF6, CNOT10, ACSF3, NOXA1, ASB16-AS1, AIRE, PCNA, NOP14-AS1, H1-8, EPM2AIP1, ACRBP, ATP2A3, PIAS2, OTUD3,
POLD2, H1-9P, LINC01547, CAPN2, IGSF23, BLOC1S5, FEZF1, CFAP73, ARL4A, HINT3, KLK1, PARK7, CSRNP1, MDH1B, DYNLRB1, MIR550B1, CENATAC, HMBOX1, MAN1B1, AMIGO1, MAP2K1, CLASRP, PDCD2, MFAP1, HCN2,
MRC1, MAST2, ATP1A2, KCNH2, DNAJC13, GDI2, FRMPD1, DOC2B, DGAT1, GEMIN2, GRAP, A2M, AZU1, IRGQ, LOC400958, HMGCL, ASIC3, CNRIP1, CA4, IL23A, MIA3, INHA, PLXNA1, PPIC, ENPP4,
ESPNP, ANKLE2, GSS, ATP6AP1, CISH, OASL, C14orf39, IPO7, MIR4514, FXYD1, ING4, ERMARD, CLEC4C, MIR139, PDE3B, H3C6, GABPB1-IT1, FAM171A2, IMPDH2, IL2RG, LOC100506990, GOLGB1, DMC1, GARRE1, C9orf163,
FUNDC1, CNPY3, NSMCE3, GPR88, GNGT2, LRRC75A, SAXO4, C3AR1, MIR629, OXSR1, HSD11B2, HSD11B1L, IMPA1, NCAPG2, GNG8, FADS6, CMTM8, LHX6, NT5E, BCL2L2, DEGS1, LDHD, C5orf22, ATP13A1, HSPE1,
APBB1IP, EGFLAM, KLC3, ALKBH7, ADGRV1, INTS2, CEND1, B4GALT4, PAFAH1B2, MYO7A, MIR22, APBA2, ARCN1, MPHOSPH6, BET1, ENAH, FAM120AOS, DNAH6, POPDC3, INF2, FBXO5, ACER3, HBP1, PI4KB, KRIT1,
CCNE1, KLHL10, CDT1, ANO6, IFT22, EXOC8, IRAG1-AS1, NDST4, CES1P1, ARRDC1, ATXN1, LINC03040, SACK1H, DMTF1, CD96, SIRAL2, IL6, LMBRD2, ASB15, NDUFC2, AKAP7, HSDL1, LXN, CRYBG1, GSTCD,
OR52B6, MGARP, FOXF1, FBP2, ARHGEF26, LIPT2, MIR3960, HTR7, KIF20B, BIN2, CCK, COTL1, ADRA2A, MIR620, MAS1, GEN1, NPTN, LINC00472, MYL12A, CORO6, MTARC2, CTSO, KLRC4, COXFA4L2, NUDT16,
IL6R, BNC2, MIR200A, GPN3, PLCD1, HAUS2, BLOC1S1, CYP1A2, ADAMTS4, EEF1E1, CLNS1A, LOC100289561, HP1BP3, IL1A, KIF17, DHX30, FBXL6, ABHD16A, COX5A, PENK, GMNC, GDAP1L1, KCNAB3, HEPACAM2, CPM,
MLXIP, IL13RA1, AOPEP, LOC100506085, ANO10, LPA, JADE2, CPVL, CHMP5, LOC100129361, GPD1L, EPG5, PDRG1, EHD3, LOC728743, GOSR2, BOC, FABP5, FOXA2, ANKS1B, NDOR1, CHSY1, DKK4, IL4R, PPP1R14D,
CCDC28A, HOXA3, H1-1, CHRNA2, MAGEC2, JAK3, CPLANE1, CD300LF, REDIC1, EEF1DP3, GADD45G, CCDC184, PCNX2, GAREM1, PGM1, NDRG1, DNAJB14, FERMT2, SLC61A1, ARFGAP2, NBEAL2, FSTL1, AGAP2, MSTO1, MIR106B,
HYCC2, MIR153-1, MFAP5, ADRA1A, CLSTN3, GPC5, FTCD, ITGA5, TSLIG3A, MBLAC2, FAM86B1, EEA1, LINC00596, PMPCB, MMAA, POGLUT2, HIBADH, POGLUT3, CLPSL2, PLA2G4C, DOCK9, DEPTOR, AOC4P, PAPLN, FOSL2,
DYNLL1, ACOT1, PPIL3, GMDS, CILP2, IDI1, COL14A1, PNOC, OPN4, GTF2E1, ATG16L2, CHRNB2, LOC100128164, PAM16, WASHC4, DLG2, BACC1, PELO, DNAAF4-CCPG1, GCKR, SNU13, CMPK1, ADAP2, MIR3609, DHCR7,
CDHR3, CFAP52, ANKDD1A, CYP11A1, MAP3K2, AIFM3, HHAT, PDGFRA, ANKRD42, CTXN1, EML5, PPM1L, FXYD7, PKIG, OSBPL3, KRCC1, PGP, POLR2J4, FXYD2, ALDH7A1, PLXNB2, HDX, GH2, PIK3IP1, GALNT5,
CHCHD2, LRP12, COX7A1, MIR4665, MIR654, MYL3, ERAP1, DUT, CDKN2B-AS1, MYO1C, C1orf52, EPB41L4B, BCL7C, FGF1, CDH23, ANGEL2, DMRTB1, LINC00029, FNBP1L, LINC00221, CA11, MAMDC4, NUDT16L2P, CHMP1A, SNORD138,
PDE9A, GMIP, KICS2, TWNK, POFUT3, COXFA4L3, IFT52, FRAT1, ASNSD1, ARID4A, PIP5K1C, MR1, GBF1, GARIN6, KLRB1, MYRIP, NDUFS6, DNAJC1, GALK2, GTF2B, POLQ, PCED1B, TMT1B, NPW, CES3,
BOP1, KIAA0513, MIR299, IFITM5, HERC4, FDX2, MIR125B2, AFTPH, H2BC26, BLOC1S4, CUL2, MRPL20, LYSMD3, NACA, FRY, NAA38, FAM201A, ACP4, CSNK1G1, CAV1, TRAPPC14, DISP1, MRPS7, F8A1, ATP5F1B

Set: MAZ
MYC-associated zinc finger protein (purine-binding transcription factor).  (NCBI Entrez Gene Database, 4150)
Link: http://www.ncbi.nlm.nih.gov/gene/4150
